Factor: KDM5D (lysine demethylase 5D)
Species: Homo sapiens
Database: ChIP-Atlas target genes
Method: ChIP-seq peaks within 1 kb of the transcription start site, averaged over public experiments; at most 1,000 genes are listed

Genes ranked by mean peak score (1000):
ALDH3B1, NRDE2, VPS29, RAD9B, ZCCHC7, SGTA, CDIP1, TARBP2, OPLAH, RNF212, RRP1B, HSF2BP, SPG11, TRA2B, SEH1L, SCAPER, TMED1, RAMAC, USP14, ZFYVE27, DNAJC11, ZNF232, C9orf85, ABHD17B, NADK2,
SFT2D2, ALKBH2, TEX14, RAD51C, LZTR1, ATP5MC2, EXO5, ESD, VDAC2, CTSF, RFC1, SUPV3L1, MTHFD1, DNA2, HLTF, IFT81, ADAM15, MGA, KIF2A, GATAD2A, RMP64, GSR, C10orf88, KRTAP2-4, DHX40,
XKR9, UTP11, LACTB2, ABLIM3, PRAF2, NHLRC1, LEMD3, ZNF280D, ZNF473, VRK3, SPOP, UBR4, DGAT2, RNF130, RHBDD1, POLE2, SLFN13, FOCAD, RPS26, NEK3, PTPRH, ATP5MF-PTCD1, ATP5MF, SECISBP2, RANBP2,
DGCR8, APC, FANCL, ATL3, ZNF331, CHMP3, STRIP1, KIAA1586, MFAP1, AKAP10, ZNF628, BCL7C, KRR1, DAW1, URGCP, UBE2D4, CNOT2, CCNJ, STK25, SAYSD1, ZNF114, PGAP2, LUC7L3, INTS4, WDR36,
NOC3L, SRP19, ZNF785, COMMD10, IKZF3, POLR1F, SMC1B, RIBC2, UBE2D2, CDC16, INTS3, RNF227, CLPX, PPP1R3D, FAM217B, SAMD9L, LEPROTL1, ESYT3, KHSRP, TOLLIP, ZBTB35, STAT3, VRK2, NPRL2, CYB561D2,
AKR1A1, AGPS, POLE4, MCMDC2, B4GALT6, TBC1D15, GTF2IRD1, TYW2, MTRNR2L2, ABCA3, MALSU1, TOMM40, TRIM44, RGS16, PMVK, IP6K1, LSM10, DDX50, DHDDS, LARP1, RNF32, SCAMP4, ADAT3, NDUFAF5, GGACT,
ESF1, SLC3A2, MAPK8, MGAT5B, EZR, AEBP2, GTF3C4, DDX31, NSUN5, MOCOS, FAM221A, SQSTM1, CCDC137, ZNF510, SPHK1, PTPN20, HECTD1, CBR1, RIOK2, UBAP2, NTPCR, PPIH, WTAP, SOD2, LRIF1,
ARHGAP45, MTRNR2L8, MAPT, OPA1, IRAK3, BCL7B, GALC, SACK1A, FBXL5, CCL28, ZNF343, MNS1, SUMO2, ZNF780B, YES1, TBX6, MIS12, SLC60A2, DERL2, CCNB1, HINFP, CWC25, GTF2A1, KMT2E, ATOH7,
TMEM17, AGBL3, TRPC4AP, PPM1G, RAD50, EIF3B, COCH, UQCC1, THAP7, CLDN12, HNF4G, TOMM34, LSM14A, JPT1, NUDT4B, GABPB1, ARFGAP3, C1orf74, CAV2, RPL31, EZH1, MRTO4, EMC1, CDK5RAP3, MRPL53,
CASC3, LCLAT1, FBXO4, SKIC2, NELFE, FRMD8, LDHA, FAM76A, RNF2, KRTAP2-3, SLC35B3, SEC14L1, IL36R, TCERG1, CIMIP6, TOP1, SLC44A1, EBAG9, KIFC1, ATP5F1E, TUBGCP3, SKAP1, LCMT2, EGLN3, CNTLN,
MAPDA, SRSF1, PAN2, KHDC1, VMP1, PTRH2, EFCAB6, TMEM267, TEX30, ARF6, DNAL1, ZNF280C, IREB2, TXNDC11, CLDN3, SKIDA1, HHIPL1, CCDC85C, ARAP3, USP44, GALK2, CKLF-CMTM1, CKLF, COA7, ZGPAT,
PYCR2, ARFRP1, MESP2, RYBP, TJP1, EXD1, CHP1, SYNJ2BP-COX16, SYNJ2BP, STOM, ASPH, ZSCAN30, PDE12, PIGH, IKBKG, ASRGL1, SPTY2D1, H3-7, DIS3L2, CHCHD1, NEK9, SERF2, PPFIA4, MPDU1, MLF1,
LOC100996842, ELL3, DR1, EXOSC5, BCKDHA, ZNF485, GTF2IRD2B, SEC24A, MORC2, GCC1, MPHOSPH6, FAM120C, REXO2, CDIN1, ARHGAP5, DLGAP4, C3orf80, TMEM268, RIOX1, CDC73, CCDC88C, NAPEPLD, EPOP, BOLA1, ZCWPW1,
MEPCE, ZNF22, LRRC61, ACTR3C, ZFAND5, IMPACT, ZNF214, UNK, RRS1, NLRP14, GTPBP8, MACROH2A1, NME6, L3MBTL1, CATSPERE, B3GALNT1, PSORS1C1, HNRNPA0, HENMT1, FOXK2, SLFN12L, HEMK2, EXOC7, CHD7, SNF8,
GLS2, DNAH14, C15orf40, ZBTB38, CNTRL, C5, MAST2, APP, OXSM, OXA1L, NGLY1, RHNO1, FOXM1, GTF2IRD2, ZNF428, TYK2, RBAK-RBAKDN, RBAK, ATG14, TTI1, RPRD1B, ZBTB14, TWSG1, ARHGAP39, ANO10,
ABHD5, LRRC8D, GNB4, ERVMER34-1, CD14, CALM2, PGCKA1, BLCAP, ANXA2R, SLC12A6, HLF, ZBTB20, CEP295, GTF3C3, DRC4, STARD9, DDX42, CCDC47, ALG8, NFE2L1, MAX, LRRC8B, AARSD1, ZNF79, TMEM263,
PRORP, PPP2R3C, POLI, HORMAD2, ADNP, LAMTOR1, C2orf42, ABCF3, TGIF1, DDX21, ZFP3, RPTOR, EXPH5, HCRT, CRCP, USP4, PAPOLA, NFYB, TIMM9, RNF125, KIAA0586, CCDC126, AKR1E2, SCMH1, MAPK1IP1L,
HGS, ARL16, PSMD4, GPX1, KLHDC2, UBE2V2, NDFIP1, SUGP2, LIMA1, ARMC6, RIOX2, CRABP2, PPP4R1, PGGT1B, GDI2, DYM, DNAJA1, APTX, TSLIG1, TXLNA, RBBP4, MRFAP1, FUCA2, CPVL, CHN2,
BEAN1, TASOR, PTGER2, ZNF783, ZFAND4, RNF145, PPA1, CDK5RAP2, TMEM243, ERCC6, USP37, CNOT9, MLH3, E2F6, CSTF3, TMEM248, RAB4A, CASP2, PARVB, NBPF1, SUZ12, MTERF2, SNAI1, RXYLT1, NDUFA12,
RPS6KA5, KBTBD12, DGLUCY, PSMD7, GPATCH8, TRPM7, AFF4, ZNF544, RABGGTA, ARL17B, ARL17A, USP2, MBIP, CCDC125, SPMIP6, CMTM3, ACVR1B, TDRKH, KLC1, INPP4B, ITGA6, TDP1, DYNLT4, PDIA5, BTBD19,
ZNF354C, WSB1, PTAR1, RPS7, RFX8, PPAN-P2RY11, PPAN, PITPNA, TTC12, SNRNP70, NANP, GSDME, STON2, ICE2, TSEN15, ATPAF1, TUBA1B, SPDYA, CES4A, AGGF1, TRDMT1, GPR176, CAPZA2, ARF4, SNRPD1,
SMURF2, DDX56, EBNA1BP2, CFAP57, E2F7, CD320, TAF12, PMS2, AIMP2, TMEM106B, CTSC, RNLS, DENND2D, CCDC91, CAPN2, POGZ, HDAC2, L3HYPDH, JKAMP, LZTFL1, SRSF5, KBTBD7, SUSD1, OTULIN, IL10RA,
TRMT10C, SEC61A1, NEMF, PRIM1, MEX3D, ILKAP, CD9, SNX16, OPN3, CHML, CHEK1, PPIF, BMERB1, TM2D3, RNF103, AATF, TAOK2, BEGAIN, ZNF239, VDAC3, RBBP8, METTL2B, MTMR2, MLXIP, LAMC3,
IL1RAP, DDX46, PCMTD2, NPL, SLC1A3, DUSP2, LIAT1, TANC2, XYLB, S100A2, ANP32E, NUDC, KRAS, CDKN2D, TRIM16L, SYTL3, PUM2, INO80C, CEP41, SORD, ZNF800, ZNF781, TEX15, NEFM, VEPH1,
SMARCD3, MRPS21, SHLD2, SHB, GLUD1, SEC24C, WDR35, SAV1, FBXO30, DHTKD1, COPS7A, WWP2, VPS16, TCHP, SIMC1, PCED1A, PC, MTLN, LRRK2, EID1, UCP2, RPS13, PRELID3B, E2F5, SDF4,
CCDC83, B3GALT6, ANKRD40, ZNF644, FAM151B, STXBP3, USP28, TAF6L, RGCC, NUDT5, EID3, CDC123, CCDC12, HACL1, EBF2, BTD, WDR73, SP5, NUDT4, SLC33A2, ZNF8, RNF121, PSMA1, PDE3B, LOC100133315,
KPNA5, HNRNPC, HSPA9, G2E3, ZNF75A, USP54, TIGD7, SLC25A17, ZNF48, PKP1, PSMG3, PLLP, FYCO1, C1orf198, ZP3, REX1BD, CCDC112, RNF13, CFAP300, RNF138, CREM, TFRC, NAB2, CDCA4, RANBP3,
LMCD1, NAGA, MAP10, HERC1, IFT56, SFMBT1, MSTO1, GRHL3, ZFR, TOMM20, STEAP1B, SLC33A1, GATM, ZNHIT2, TTC33, TGFB2, RHOG, CYP24A1, ABLIM1, ZNF880, REN, PTP4A2, GNA13, PSMA6, COA1,
TCFL5, SOS1, HEXA, TRIM23, TRAPPC13, SPAG4, SHLD3, PUF60, PNPO, LRRC34, STING1, RAB14, PPP2R2A, POGK, GSN, MSH5, MBD6, IRGM, SCLY, PTER, C8orf48, RMC1, IL6, ASB8, ANAPC10,
ABCE1, SUGCT, MPLKIP, CGREF1, RAB7A, PCOLCE2, PAQR7, TMEM97, PALM2AKAP2, NAA35, EIF4B, NDUFAB1, NANS, HRH1, C21orf91, EVI5, DCLRE1C, CENPBD1P, ZMAT1, CHD1L, BBS10, ALG10B, ZMYND8, RAB8A, MAP4K5,
ECHDC1, BMPR2, ATL1, UHRF1, TFAM, RUNX1, RNFT1, METTL5, FBXO17, WEE1, UBE2G2, TMEM183A, R3HDM2, MSL2, FKBP5, DNAJA2, DGKE, C17orf67, B4GALT3, PLK1, PHF14, MAPKAPK3, CISH, TMEM216, THAP5,
REEP3, JMJD1C, DNAJB9, DNAJA4, ZNF654, SYCE2, MFF, JAK2, DMKN, CGGBP1, AQP11, TSPO, TELO2, LOC112694756, EXD2, C5orf63, SNX21, SESTD1, MANBAL, KASH5, FADS2, FADS1, ZNF527, YTHDC2, TXNDC15,
SQOR, H2BC10, GRK6, CNIH1, ASXL2, RBM4, GOLM1, GCFC2, TFR2, TAF2, PPP1R36, ISOC1, DDN, TLR6, PSMD9, PLAG1, PDHB, NIM1K, INSR, HPD, ELAC1, CHCHD7, TATDN2, PRR3, PRPF3,
HDAC4, GNL1, CYREN, CRLF3, CDPF1, ACOT4, ZSCAN5A, TMEM108, TIAL1, RPS20, PPM1B, GINS3, SLF2, SH3TC2, RSL24D1, EML4, DIS3L, ARSG, ZNF223, TADA2A, NFX1, ACACA, TLE1, TEAD3, C9orf40,
PARD3B, NUDT19, MRPS31, ICA1, FAM174B, WIPF2, TRIM37, SPIDR, SLC67A1, RC3H2, PDE7A, IMPA2, HEXIM2, CYTH3, COASY, C16orf95, AIP, WDR74, STT3B, STN1, S100A3, RPL37, RAE1, PDS5A, GCHFR,
EDF1, DGKH, SNTB2, MCRS1, GPR180, CCDC7, AKAP11, ZNF518A, TCF24, STARD3NL, SMC3, SH3PXD2B, PTPN2, IARS1, UBA6, TNRC6A, CDC50B, MIEN1, CLNS1A, CDCA7L, AZIN1, TUSC3, SMIM20, SHTN1, MIS18BP1,
LCORL, MATCAP2, ANLN, ZNF24, XRRA1, TUT7, SRCAP, SPCS2, LOC730183, C12orf56, VPS26C, RILPL1, PKP2, NXPE3, NUFIP2, MICU1, HTATIP2, ZNF212, SIGMAR1, LOC100996750, KRTAP4-7, FAM111A, ETV3, CCNB1IP1, TEX22,
TCF25, RAD21L1, PDLIM1, CCDC144A, UBE2L3, TEX9, STAT1, RIMBP3B, RFX7, PATL1, HSPB1, ETS1, EPB41L4B, EIF3L, ANKRD54, TMEM186, RPS6KC1, RPAIN, PMM2, NUP88, KRT80, FN3K, DNAJC1, COPS6, CCZ1B,
THAP12, SRRT, NKAIN3, GVQW3, FTL, DEPDC7, TRIM59, STIP1, SCAF4, PTX3, MTERF1, C18orf21, UBE2B, TTC39B, PROSER1, NHLRC3, NEK11, NBPF15, MANEA, KRTCAP3, GNL3L, ENPP2, CDKL3, ASTE1, WBP2NL,
TRIM45, SUPT3H, NFATC3, ZNF311, VPS13A, SMARCE1, SELENOI, SDCCAG8, RNF4, OLA1, KRIT1, KIAA1958, KANSL3, JRKL, IVNS1ABP, GARS1, CEP170, CCDC82, CCDC186, HSDL2-AS1, ARID5B, ANKIB1, ADGRF3, WDR76, UQCC2
